# spermatid development

Organism: Xenopus tropicalis
Source: Gene Ontology annotations
Aspect: biological process
Evidence codes: IBA biological aspect of ancestor; IEA electronic annotation; ISS sequence or structural similarity

The process whose specific outcome is the progression of a spermatid over time, from its formation to the mature structure.

Genes annotated directly (3):
- nme5 (NME/NM23 family member 5): acts upstream of or within, IEA
- tdrd5 (tudor domain containing 5): acts upstream of or within, ISS
- pld6 (phospholipase D family member 6): acts upstream of or within, ISS

Genes annotated directly: involved in, IBA (6):
adgb, fndc3a, rfx2, rsph1, sec23ip, sycp3

Further genes annotated to more specific terms (20):
cfap157 drc7 cfap47 spef2 ttc12 cfap206 cfap43 cfap61 ttll5 dnah12 cfap44 ttll1 ropn1l abhd2 cfap65 yif1b armc2 iqcg tpgs1 agfg1

Identifier: GO:0007286
Synonyms: spermatid cell development; spermiogenesis
Parent terms: is a germ cell development; part of spermatid differentiation
Child terms with annotated genes: acrosome assembly (1); spermatid nucleus differentiation (1); sperm capacitation (2); sperm flagellum assembly (17)
